GO term: ether lipid biosynthetic process
Species: Macaca mulatta
Database: Gene Ontology annotations
Description: The chemical reactions and pathways resulting in the formation of ether lipids, lipids that contain (normally) one lipid alcohol in ether linkage to one of the carbon atoms (normally C-1) of glycerol.
Identifier: GO:0008611
Synonyms: ether lipid anabolism; ether lipid biosynthesis; ether lipid formation; ether lipid synthesis
Parent terms: is a lipid biosynthetic process; is a ether lipid metabolic process; is a glycerol ether biosynthetic process
Child terms with annotated genes: platelet activating factor biosynthetic process (4)
Aspect: biological process
Evidence codes: IBA biological aspect of ancestor; IEA electronic annotation

Genes annotated directly (5):
- AGPS (alkylglycerone phosphate synthase): involved in, IEA
- FAR1 (fatty acyl-CoA reductase 1): involved in, IEA
- GNPAT (glyceronephosphate O-acyltransferase): involved in, IEA; IBA
- PEX7 (peroxisomal biogenesis factor 7): involved in, IEA
- UBE2V1 (ubiquitin conjugating enzyme E2 V1): involved in, IBA

Further genes annotated to more specific terms (4):
CHPT1, LOC718510, LPCAT2, PLA2G4A
